Organism: Mus musculus
Source: miEAA, GO Annotations indirect mature

microRNAs (1):
- mmu-miR-7b-5p

microRNA set: ubiquinone binding (GO:0048039)
